transcription coactivator activity
Xenopus laevis, Gene Ontology annotations

A transcription coregulator activity that activates or increases the transcription of specific gene sets via binding to a DNA-binding transcription factor at a specific genomic locus, either on its own or as part of a complex. Coactivators often act by altering chromatin structure and modifications. For example, one class of transcription coactivators modifies chromatin structure through covalent modification of histones. A second class remodels the conformation of chromatin in an ATP-dependent fashion. A third class modulates interactions of DNA-bound DNA-binding transcription factors with other transcription coregulators. A fourth class of coactivator activity is the bridging of a DNA-binding transcription factor to the general (basal) transcription machinery. The Mediator complex, which bridges sequence-specific DNA binding transcription factors and RNA polymerase, is also a transcription coactivator.

Identifier: GO:0003713
Synonyms: transcription co-activator activity
Parent terms: is a transcription coregulator activity
Aspect: molecular function
Evidence codes: IDA direct assay; IEA electronic annotation; IMP mutant phenotype; ISS sequence or structural similarity; TAS traceable author statement

Genes annotated directly (7):
- eny2.L (enhancer of yellow 2 homolog L homeolog): enables, IEA; ISS
- mcidas.S (multiciliate differentiation and DNA synthesis associated cell cycle protein S homeolog): enables, TAS PMID:22231168; IDA PMID:24934224
- mrtfa.S (myocardin related transcription factor A S homeolog): enables, ISS; IEA
- ncoa2.S (nuclear receptor coactivator 2 S homeolog): enables, IEA; ISS
- prmt1.L (protein arginine methyltransferase 1 L homeolog): enables, IDA (part of metamorphosis) PMID:19047371; IEA
- prmt1.S (protein arginine methyltransferase 1 S homeolog): enables, IMP PMID:19047371; IEA
- usp16.L (ubiquitin specific peptidase 16 L homeolog): enables, ISS; IEA

Genes annotated directly: enables, ISS (7):
dhx9.L, arglu1.S, tdrd3.L, rbpms2.S, carm1.S, mysm1.L, dazap2.S

Genes annotated directly: enables, IEA (46):
tada2a.L, cited4.L, ep300.S, atxn7l3.L, sra1.S, eny2.S, prmt8.S, wbp2.S, ppargc1a.L, sub1.S, maml3.S, maml2.S, ncoa4.S, wbp2nl.S, mycbp.L, ncoa3.S, kdm1a.L, ncoa2.L, ppargc1a.S, cbfb.L, ncoa1.L, wbp2nl.L, crebbp.L, wbp2.L, mrtfb.L,
tada2b.L, ncoa4.L, ncoa6.S, atxn7l3.S, bcl9.S, maml2.L, bcl9l.S, maml1.L, tada2b.S, crebbp.S, ep300.L, mycbp.S, cited2.L, sub1.L, cbfb.S, cited4.S, bcl9.L, ncoa1.S, bcl9l.L, mrtfb.S, sfr1.L
